negative regulation of G protein-coupled receptor signaling pathway
Candida albicans SC5314, Gene Ontology annotations

Any process that stops, prevents, or reduces the frequency, rate or extent of G protein-coupled receptor signaling pathway.

Identifier: GO:0045744
Synonyms: down regulation of G-protein coupled receptor protein signaling pathway; down-regulation of G-protein coupled receptor protein signaling pathway; downregulation of G-protein coupled receptor protein signaling pathway; negative regulation of G protein coupled receptor protein signaling pathway; negative regulation of G protein coupled receptor protein signalling pathway; negative regulation of G-protein coupled receptor protein signaling pathway
Parent terms: is a regulation of G protein-coupled receptor signaling pathway; is a negative regulation of signal transduction
Regulates: negatively regulates G protein-coupled receptor signaling pathway
Child terms with annotated genes: negative regulation of adenylate cyclase-activating G protein-coupled receptor signaling pathway (1)
Aspect: biological process
Evidence codes: IBA biological aspect of ancestor

Genes annotated directly (2):
- SST2 (GTPase-activating protein): involved in, IBA
- CAALFM_C109320CA (uncharacterized protein): involved in, IBA

Further genes annotated to more specific terms (1):
SCH9
